rDNA heterochromatin formation
Aspergillus nidulans FGSC A4, Gene Ontology annotations

The formation of heterochromatin at ribosomal DNA, characterized by the modified histone H3K9me3.

Identifier: GO:0000183
Synonyms: rDNA heterochromatin assembly
Parent terms: is a facultative heterochromatin formation; part of nucleolar chromatin organization
Aspect: biological process
Evidence codes: IBA biological aspect of ancestor; IEA electronic annotation

Genes annotated directly: involved in, IBA (4):
- AN7461
- AN1226
- ANIA_05871 (25S rRNA (adenine645-N1)-methyltransferase)
- AN11873

Genes annotated directly: involved in, IEA (6):
esa1, ANIA_09116, hdaA, ANIA_02973, adaB, ANIA_00253
